Gene set: increased pancreas tumor incidence
Species: Mus musculus (genes given as human orthologs)
Database: Harmonizome dataset MPO Gene-Phenotype Associations
Link: http://www.informatics.jax.org/searches/Phat.cgi?id=MP:0009153
Set type: phenotype
Association: gene-phenotype associations from phenotyping studies of knockout mice
Measurement: association by various assays depending on phenotype

Genes (8):
TNK1 BHLHA15 TP53 HIC1 MEN1 SIRT2 CUL9 PRDX1
